# PMC3202302__F4

Organism: Homo sapiens
Source: Harmonizome dataset PFOCR Pathway Figure Associations 2023
Set type: pathway

Signaling by the TNFR superfamily in B-cell biology and disease (Pathway Figure Optical Character Recognition, )

Genes (16):
- BAD (BCL2 associated agonist of cell death)
- PTEN (phosphatase and tensin homolog)
- STS (steroid sulfatase)
- FOXO1 (forkhead box O1)
- PI3 (peptidase inhibitor 3)
- PLCG2 (phospholipase C gamma 2)
- PDK1 (pyruvate dehydrogenase kinase 1)
- BTK (Bruton tyrosine kinase)
- TRAF2 (TNF receptor associated factor 2)
- GSK3B (glycogen synthase kinase 3 beta)
- TRAF3 (TNF receptor associated factor 3)
- RELB (RELB proto-oncogene, NF-kB subunit)
- CD19 (CD19 molecule)
- SYK (spleen associated tyrosine kinase)
- MALT1 (MALT1 paracaspase)
- BLNK (B cell linker)

Study: PMC3202302
Link: https://pfocr.wikipathways.org/figures/PMC3202302__F4.html
